Disease: congenital adrenal hyperplasia
Species: Danio rerio
Database: Alliance of Genome Resources disease annotations
Description: A steroid inherited metabolic disorder that is characterized by adrenal insufficiency and variable degrees of hyper or hypo androgyny manifestations resulting from steroidogenic enzyme deficiency.
Identifier: DOID:0050811
Synonyms: adrenal hypoplasia congenita; congenital adrenal hyperplasias
Parent terms: is a physical disorder; is a steroid inherited metabolic disorder; is a Adrenogenital Syndrome; is a adrenal gland disease
Evidence codes: IEA electronic annotation; TAS traceable author statement

Associated genes (14):
- cyp11a1.1 (cytochrome P450 family 11 subfamily A member 1, tandem duplicate 1): implicated via orthology, IEA based on CYP11A1 (Hsa)
- cyp11a1.2 (cytochrome P450 family 11 subfamily A member 1, tandem duplicate 2): implicated via orthology, IEA based on CYP11A1 (Hsa)
- cyp11c1 (cytochrome P450, family 11, subfamily C, polypeptide 1): implicated via orthology, IEA based on CYP11B1 (Hsa), Cyp11b1 (Mmu) | implicated, TAS (ihb285) PMID:32222764; TAS (ihb284) PMID:32222764
- cyp17a1 (cytochrome P450 family 17 subfamily A member 1): implicated via orthology, IEA based on CYP17A1 (Hsa)
- cyp17a2 (cytochrome P450, family 17, subfamily A, polypeptide 2): implicated via orthology, IEA based on CYP17A1 (Hsa)
- cyp21a2 (cytochrome P450 family 21 subfamily A member 2): implicated, TAS (uob2122) PMID:40789160 | implicated via orthology, IEA based on CYP21A2 (Hsa)
- hsd3b2 (hydroxy-delta-5-steroid dehydrogenase, 3 beta- and steroid delta-isomerase 2): implicated via orthology, IEA based on HSD3B2 (Hsa)
- igfals (insulin like growth factor binding protein, acid labile subunit): marker via orthology, IEA based on IGFALS (Hsa)
- igfbp3 (insulin like growth factor binding protein 3): marker via orthology, IEA based on IGFBP3 (Hsa)
- pole (polymerase (DNA directed), epsilon): implicated via orthology, IEA based on POLE (Hsa)
- pora (P450 (cytochrome) oxidoreductase a): implicated via orthology, IEA based on POR (Hsa)
- porb (P450 (cytochrome) oxidoreductase b): implicated via orthology, IEA based on POR (Hsa)
- ren (renin): marker via orthology, IEA based on REN (Hsa)
- star (steroidogenic acute regulatory protein): implicated via orthology, IEA based on STAR (Hsa), Star (Mmu); IEA based on STAR (Hsa)
